Organism: Danio rerio
Source: Gene Ontology annotations
Aspect: biological process
Evidence codes: IBA biological aspect of ancestor; IEA electronic annotation; ISS sequence or structural similarity

Genes annotated directly (4):
- apex1 (apurinic/apyrimidinic endodeoxyribonuclease 1): involved in, IBA
- pnkp (polynucleotide kinase 3'-phosphatase): involved in, IBA
- polb (polymerase (DNA directed), beta): involved in, ISS; IBA
- smug1 (single-strand-selective monofunctional uracil-DNA glycosylase 1): involved in, IEA; IBA

Genes annotated directly: involved in, IEA (9):
- tdg.2 (thymine DNA glycosylase, tandem duplicate 2)
- fen1 (flap structure-specific endonuclease 1)
- xrcc1
- mutyh (mutY DNA glycosylase)
- neil3 (nei-like DNA glycosylase 3)
- mpg (N-methylpurine DNA glycosylase)
- nthl1 (nth-like DNA glycosylase 1)
- ungb (uracil DNA glycosylase b)
- ogg1 (8-oxoguanine DNA glycosylase)

Further genes annotated to more specific terms (1):
pole

GO term: base-excision repair
In base excision repair, an altered base is removed by a DNA glycosylase enzyme, followed by excision of the resulting sugar phosphate. The small gap left in the DNA helix is filled in by the sequential action of DNA polymerase and DNA ligase.
Identifier: GO:0006284
Synonyms: BER
Parent terms: is a DNA repair
Child terms with annotated genes: base-excision repair, AP site formation (3); base-excision repair, gap-filling (1)
